GO term: negative regulation of bone trabecula formation
Species: Canis lupus familiaris
Database: Gene Ontology annotations
Description: Any process that stops, prevents or reduces the frequency, rate or extent of bone trabecula formation.
Identifier: GO:1900155
Synonyms: down regulation of bone trabecula formation; down regulation of bone trabeculation; down regulation of skeletal trabecula formation; down regulation of skeletal trabeculation; down-regulation of bone trabecula formation; down-regulation of bone trabeculation
Parent terms: is a negative regulation of developmental process; is a regulation of bone trabecula formation
Regulates: negatively regulates bone trabecula formation
Aspect: biological process
Evidence codes: IEA electronic annotation

Genes annotated directly (1):
- GREM1 (gremlin 1, DAN family BMP antagonist): involved in, IEA
